# neuropeptide receptor activity

Organism: Macaca mulatta
Source: Gene Ontology annotations
Aspect: molecular function
Evidence codes: IBA biological aspect of ancestor; IEA electronic annotation; ISS sequence or structural similarity

Combining with a neuropeptide to initiate a change in cell activity.

Genes annotated directly (4):
- CCKBR (cholecystokinin B receptor): enables, IBA
- NPSR1 (neuropeptide S receptor 1): enables, IBA; IEA; ISS
- BRS3 (bombesin receptor subtype 3): enables, IBA
- NMBR (neuromedin B receptor): enables, IBA

Genes annotated directly: enables, IBA; IEA (4):
GRPR, KISS1R, NMUR1, NMUR2

Genes annotated directly: enables, IEA (10):
GPR139 NPFFR1 GPR171 F7GAL1 NPY2R NPFFR2 NPY1R GPR37 A0A5F8AGU4 NPBWR1

Further genes annotated to more specific terms (30):
TACR2 PROKR2 GALR3 TACR1 MC4R SSTR3 RXFP4 MCHR2 MC3R SSTR1 GALR2 TACR3 NTSR1 SSTR5 CYSLTR1 CYSLTR2 SSTR2 NPY5R SSTR4 GALR1 PROKR1 QRFPR A0A1I7Q488 PRLHR RXFP3
NTSR2 GPR143 NPY4R OPRM1 GPR83

Identifier: GO:0008188
Parent terms: is a G protein-coupled peptide receptor activity
Child terms with annotated genes: neuromedin U receptor activity (2); bombesin receptor activity (2); galanin receptor activity (8); corticotropin receptor activity (3); beta-endorphin receptor activity (1); neuropeptide Y receptor activity (9); somatostatin receptor activity (5); tachykinin receptor activity (3); G protein-coupled neurotensin receptor activity (2); L-DOPA receptor activity (1)
